lobar bronchus development
Mus musculus, Gene Ontology annotations

The biological process whose specific outcome is the progression of a lobar bronchus from an initial condition to its mature state. This process begins with the formation of the lobar bronchus and ends with the mature structure. The lobar bronchus is the major airway within the respiratory tree that starts by division of the principal bronchi on both sides and ends at the point of its own subdivision into tertiary or segmental bronchi.

Identifier: GO:0060482
Parent terms: is a bronchus development
Child terms with annotated genes: lobar bronchus epithelium development (5)
Aspect: biological process
Evidence codes: IMP mutant phenotype

Genes annotated directly (1):
- Wnt7b (WNT family member 7B): acts upstream of or within, IMP PMID:18367557

Further genes annotated to more specific terms (5):
Hoxa5, Cmtm6, Spdef, Adamtsl2, Agr2
